# small molecule transport: absent (manganese(2+))

Organism: Saccharomyces cerevisiae S288C
Source: Saccharomyces Genome Database phenotype annotations

Genes whose perturbation gives this phenotype (1):
- SMF1 (divalent metal ion transporter SMF1): null, classical genetics, oleandrin (100ng/ml), oleandrin stimulated accumulation of Mn2+ was absent in the null mutant PMID:32957533

Parent terms: is a small molecule transport: absent
